B.arapap
Caenorhabditis elegans, Alliance of Genome Resources curated wild-type expression

post-embryonic cell of pedigree B.arapap

Identifier: WBbt:0007065
Parent terms: is a post-embryonic cell

Genes expressed here (1):
- lin-29 (C2H2-type domain-containing protein;Zinc finger transcription factor lin-29): (Nematoda Life Stage, immunohistochemistry) PMID:9986728
